Mouse Motor Cortex-cross-species cluster-Layer 5 Glutamatergic Neuron, Extratelencephalon-Projecting 1
Mus musculus, Enrichr library Azimuth 2023

Set type: marker genes of a cell type
Resource: https://azimuth.hubmapconsortium.org/

Genes (9):
Cdh13, Lrp13, Gm2164, Kcnt2, Mgat4c, Nav3, Ntng1, Pex5l, Sgcz
